Organism: Homo sapiens
Source: Enrichr library Rare Diseases AutoRIF ARCHS4 Predictions
Set type: genes associated with a disease
Resource: https://amp.pharm.mssm.edu/geneshot/

Genes (200):
F12, C6, ADH4, MTND4P20, PRODH2, APOA5, PCYT2, RP5-966M1.6, MST1, FGA, A1CF, ACOT12, ABCB11, CES1, SLC22A1, GPT, APOC2, F5, F9, ACSM5, FMO3, SEC16B, CYP4A22, TF, APOC4-APOC2,
CFH, ALDH1L1, C4BPA, CYP2A6, FGB, TMPRSS6, ECHDC2, C9, SERPINA7, SEMA4G, BAAT, PROC, APOC1, MST1P2, APOF, GLYCTK, CPB2, RBP5, AGXT2, UGT2B7, ALDH4A1, F7, SERPIND1, AGT, AKR1C4,
ACOX2, LDHD, C2, PLA2G12B, ABCC6, ASGR1, RP11-903H12.5, ACSS2, MASP2, CFB, HP, ITIH2, HYAL1, FGG, SERPINF2, TST, AFM, CYP2C18, UGT1A3, AMBP, PLGLB2, HPR, CYP4F12, ABCB4, MLXIPL,
MTARC2, SERPINA4, CERS2, HGFAC, C3P1, ENTPD5, ITIH4, CYP4F2, ADH1C, RGN, SLCO1B1, EHHADH, ADH1A, INHBC, SAA4, CFHR1, ACAA1, CFHR4, ASGR2, ASL, SERPINA1, HPN, AGXT, SERPINA11, AMDHD1,
UGT2B15, APCS, ITIH3, BHMT2, BHMT, GBP7, ORM1, CYP4A11, VTN, NAT2, FMO5, SELENOP, CYP2C8, POR, SLC28A1, UGT2B10, SERPINA5, ADH6, HGD, KNG1, C4B, FTCD, SHMT1, UROC1, GJB1,
CFHR5, F13B, PAH, HPD, ARG1, RBP4, AOX1, PLG, C8B, C4A, PC, SLC38A3, SLC27A2, G6PC1, C3, CFHR3, HAO2, F11, CYP2C9, CFI, SLC10A1, ITIH1, CYP2D6, HPX, SLC25A47,
MBL2, F2, ALB, DPYS, CFHR2, ACSM2B, APOH, NR1I2, HAO1, MAOB, C5, UGT1A4, UGT2B4, SERPINC1, TM4SF5, ABCG8, ORM2, PON1, ABCG5, UGT1A9, PCK2, GYS2, SLC22A7, HNF4A, SLC39A14,
ANG, CP, C8A, HRG, SLC2A2, KHK, CYP2J2, ADH1B, PCK1, TDO2, APOC3, TMT1A, CYP2E1, MAT1A, GLYAT, AADAC, NR1H4, FGL1, OTC, ANGPTL3, CYP8B1, HSD17B6, EPHX1, RP4-608O15.3, ACSM2A

Gene list: Primary carnitine deficiency
